Relations of Homo sapiens STMN2 in curated interaction databases, through Pathway Commons

STMN2 interacts with AHCYL1 (BioGRID) [PMID 22939629]; AMFR (BioGRID) [PMID 33961781]; ANKRD13A (BioGRID) [PMID 33961781]; ASRGL1 (BioGRID) [PMID 33961781]; BMI1 (IntAct) [PMID 34316702]; CCDC22 (BioGRID) [PMID 33961781]; CCDC85A (IntAct/BioGRID) [PMID 21900206]; CCDC93 (BioGRID) [PMID 33961781]; CCHCR1 (IntAct/BioGRID) [PMID 32296183]; CDC42 (BioGRID) [PMID 31478661]; CDK1 (HPRD) [PMID 9525956]; CEP70 (IntAct/BioGRID) [PMID 21900206]; CHD4 (BioGRID) [PMID 33961781]; CHUK (HPRD) [PMID 14743216]; COMMD1 (BioGRID) [PMID 33961781]; COMMD10 (BioGRID) [PMID 33961781]; COMMD2 (BioGRID) [PMID 33961781]; COMMD3 (BioGRID) [PMID 33961781]; COMMD4 (BioGRID) [PMID 33961781]; COMMD5 (BioGRID) [PMID 33961781]; COMMD6 (BioGRID) [PMID 33961781]; COMMD7 (BioGRID) [PMID 33961781]; COMMD8 (BioGRID) [PMID 33961781]; COMMD9 (BioGRID) [PMID 33961781]; CTNNA3 (IntAct/BioGRID) [PMID 32296183].
STMN2 interacts with DENND10 (BioGRID) [PMID 33961781]; DHRS2 (IntAct/BioGRID) [PMID 30021884]; DSTN (BioGRID) [PMID 22939629]; EEF1A1 (IntAct/BioGRID/HPRD) [PMID 16169070]; ERBB2 (IntAct/BioGRID) [PMID 31980649]; FAM90A1 (IntAct/BioGRID) [PMID 32296183]; FANCC (BioGRID) [PMID 24676280, 26466335]; FBXW7 (HPRD) [PMID 14743216]; GATAD2A (BioGRID) [PMID 33961781]; GATAD2B (BioGRID) [PMID 33961781]; GCNT1 (IntAct) [PMID 23027862]; GPRASP1 (BioGRID/HPRD) [PMID 16169070]; GPRASP2 (IntAct/BioGRID) [PMID 21900206]; IGBP1 (BioGRID) [PMID 22939629]; IKBKB (HPRD) [PMID 14743216]; IKBKG (HPRD) [PMID 14743216]; MAP3K14 (HPRD) [PMID 14743216]; MAPK10 (HPRD) [PMID 11718727]; MAPK3 (HPRD) [PMID 9525956]; MAPT (IntAct) [PMID 26269332, 35063084]; MBD2 (BioGRID) [PMID 33961781]; MBD3 (IntAct/BioGRID) [PMID 32296183, 33961781]; MTA1 (BioGRID) [PMID 33961781]; MTA2 (BioGRID) [PMID 33961781]; MTA3 (BioGRID) [PMID 33961781].
STMN2 interacts with NFKB2 (HPRD) [PMID 14743216]; NGFR (IntAct/BioGRID) [PMID 21900206]; NTAQ1 (IntAct/BioGRID) [PMID 32296183]; ONECUT1 (BIND) [PMID 14988562]; OTUB1 (IntAct) [PMID 26752685]; PLEKHA4 (BioGRID) [PMID 31091453]; PMAIP1 (BioGRID) [PMID 32913203]; PPM1G (BioGRID) [PMID 22939629]; PRKACA (HPRD) [PMID 9525956]; PSMB1 (IntAct/BioGRID) [PMID 32296183]; PSMC1 (BioGRID) [PMID 30217970]; RAF1 (BioGRID) [PMID 36244648]; REL (HPRD) [PMID 14743216]; RELA (HPRD) [PMID 14743216]; RGS20 (BioGRID/HPRD) [PMID 11882662]; RGS6 (BioGRID/HPRD) [PMID 12140291]; SEC23A (BioGRID/HPRD) [PMID 17192411, 22939629]; SEC24A (BioGRID) [PMID 22939629]; SESTD1 (IntAct/BioGRID) [PMID 32296183]; STAM (BioGRID) [PMID 22939629]; STMN1 (BioGRID) [PMID 33961781]; STMN3 (BioGRID) [PMID 33961781]; STUB1 (BioGRID) [PMID 29511337]; SULT1A1 (BioGRID) [PMID 22939629]; TEX11 (IntAct/BioGRID/HPRD) [PMID 16189514, 25416956, 30217970, 32296183].
STMN2 interacts with TFCP2 (IntAct/BioGRID) [PMID 25416956]; TRIM67 (BioGRID) [PMID 36215168]; TRPC5 (BioGRID/HPRD) [PMID 12858178]; TUBB4B (BioGRID) [PMID 35271311]; TXLNA (IntAct/BioGRID) [PMID 25416956, 31515488]; UBA2 (BioGRID) [PMID 22939629]; UBE2I (BioGRID) [PMID 15561718]; USP9X (HPRD) [PMID 14743216]; VOPP1 (IntAct) [PMID 16169070]; VPS26C (BioGRID) [PMID 33961781]; VPS35L (BioGRID) [PMID 33961781]; XRCC6 (BioGRID) [PMID 30585729]; ZER1 (BioGRID) [PMID 33961781]; ZNRD2 (BioGRID) [PMID 22939629]; ZRANB1 (BioGRID) [PMID 35944360].